Organism: Escherichia coli K-12
Source: Gene Ontology annotations
Aspect: molecular function
Evidence codes: IDA direct assay; IEA electronic annotation

Genes annotated directly (1):
- hisC (histidinol-phosphate aminotransferase): enables, IDA PMID:2999081; IEA

GO term: L-histidinol-phosphate:2-oxoglutarate transaminase activity
Catalysis of the reaction: L-histidinol-phosphate + 2-oxoglutarate = 3-(imidazol-4-yl)-2-oxopropyl phosphate + L-glutamate.
Identifier: GO:0004400
Synonyms: histidinol-phosphate aminotransferase activity; histidinol-phosphate transaminase activity
Parent terms: is a amino acid transaminase activity
